PD174368
Homo sapiens, Probes & Drugs

Targets (4):
- PPIA (peptidylprolyl isomerase A): biochemical pActivity 4.83
- PPID (peptidylprolyl isomerase D): biochemical pActivity 5.22
- PPIB (peptidylprolyl isomerase B): biochemical pActivity 5.21
- PPIG (peptidylprolyl isomerase G): biochemical pActivity 4.78
